Organism: Homo sapiens
Source: ChEA3 tissue library, brain
Content: genes co-expressed with the factor in samples of this tissue

Co-expressed genes (300):
SNRPCP16, EEF1DP7, RP3-354N19.3, GEMIN8, MKRN5P, RP4-612C19.2, ABCB6, EPHX3, CTD-2318O12.1, RP11-178C3.1, WDR45, RP11-22B23.2, MARS1, OR1F12P, PLXNB2, CHMP6, RP11-863K10.4, ZDHHC8BP, KLC4, C12orf42, RP5-854E16.2, RP11-170N16.2, WNT4, SLC6A8, RP11-211A18.2,
AC004754.3, APBA2, RHPN1, RP11-544M22.13, ZNF691, THSD4, KLHL17, ZNF784, PTOV1, NCAPH2, SLC25A29, ADAMTS10, LA16C-17H1.3, TRIM28, RP11-11C20.1, ABTB3, SEMA5B, MYL6, AC004066.2, PHF2, DUSP13B, ABCD4, FAM197Y8, GOLGA8M, RNF220,
COG7, RP13-1056D16.2, CLIP2, ATP2B4, ARHGAP33, TMPRSS9, GARIN5A, TEPSIN, MOGS, FRMD8P1, SYNDIG1, MAP4, BARHL2, FMO6P, BSDC1, SLC10A5, PRRC2A, PRKCSH, TMEM127, FCF1P7, RP4-800G7.3, AC000095.9, RP11-1046B16.1, PARD6A, TMEM132A,
FNDC9, PLXNB1, VPS39, UPF1, NACAD, ATN1, PLEKHA6, SBF1, SREBF2, CIC, WDR6, RUSF1, TAF1C, LENG8, ARFGAP1, MTCL2, RAI1, NUMA1, LLGL1, NLGN2, TNFRSF14, ACADVL, IRF2BP1, APC2, TMEM259,
SNRNP70, HGS, CELA2A, SCAP, LRRC4B, BAG6, BSG, SLC35A2, SYNGAP1, POLR2A, TTYH3, SORCS2, MEGF8, SCNN1D, SDHCP3, IGLON5, RP5-966M1.7, MAZ, MAP1S, SELENON, DEAF1, INTS1, SCAF1, PLD3, RP3-384D21.2,
RP11-536C10.13, RP4-814D15.2, KB-1517D11.2, UBA1, GNB1, MECP2, EML3, NISCH, PTPN23, KCNQ2, GPSM1, CTBP1, PITPNM1, SEPTIN3, CHD3, AKT1, DMAP1, APLP1, PFKFB4, ANAPC2, TSSK5P, DDR1, PLPPR2, TMEM240, TMEM94,
MLF2, FBRS, ZC3H7B, PLCG1, ACAP3, PRMT5, DVL1, TNRC18, MGRN1, ARHGEF1, CELSR2, TAOK2, SPSB3, RP11-17M15.2, PNPLA6, GPAA1, PKD1P1, RBM14, TESK1, PPFIA3, TNPO2, DTX3, IP6K2, NGF, NUCB1,
SDC3, HDAC10, CDC42BPB, SUN2, RAB11FIP3, CENPB, RP11-514P8.6, DCHS1, PSAP, NFE2L1, PRR12, AC109815.2, SAMD14, B4GALNT4, GIPC1, GDI1, DNAJB5, CIRBP, RUSC2, U2AF2, DMPK, ITIH3, AP2M1, EIF4A2P3, CIZ1,
MTSS2, SSH3, CADM4, GNAS, PLA2G6, GRINA, ZMIZ2, USP20, SF1, GTPBP1, ZNF358, RAVER1, SFXN3, CLPTM1, ADCY3, STRN4, SLC9A3, KCTD2, PSEN1, ATXN2L, SLC4A2, NDOR1, SF3A2, HPS4, MLLT6,
USP5, CACNG7, IGSF8, FASN, NEO1, AGRN, SH3GL1P3, NYNRIN, GGT7, DPP7, PACS2, GPC1, SPEG, CELSR3, CCNL2, ZSWIM8, ICMT, RAB11B, PLPPR3, MATCAP1, RAB5C, EVI5L, LRRTM1, VPS26B, MIB2,
TRPC3, CTIF, MVD, ABCA3, VASH1, CPSF1, RPL21P133, ATP6AP1, NCOR2, NRSN2, WASH2P, ADGRL1, RP11-958N24.1, SYMPK, MAPK8IP1, FKBP8, CNTFR, DMRTC2, SGTA, CKB, OBSCN, CELF3, TIMP2, ADCY6, CNOT12,
CROCC, TUBB2A, CA13, RALGDS, CAMSAP3, ZNF836, CTSD, PHLDB1, FIS1, DPP3, SEMA6C, NECTIN1, NDST1, LMBR1L, MAPT, OBSL1, EEF2, CHPF, NRBP2, PIP5K1C, NRXN2, OGFR, ZSCAN18, ADD1, SH2B1

Transcription factor: ZNF446 (zinc finger protein 446)
